Organism: Schizosaccharomyces pombe
Source: PomBase single-locus phenotype annotations

Genes whose perturbation gives this phenotype (1):
- isp6 (vacuolar serine protease Isp6): isp6delta (deletion, gel electrophoresis) PMID:21153812

Further genes annotated to more specific terms (39):
cpp1, pdf1, pik3, sxa2, ubc4, krp1, atg1, dsc2, dsc5, sde2, ufd1, trx2, pca1, sst4, fsv1, atg8, ptc4, atg6, dsc3, atg9, rbd2, psp3, mga2, crd1, met6,
scp1, vps45, ppr6, sre1, sec28, gcs1, pqr1, sre2, dsc4, dsc1, fxn1, ubp15, vps66, cdc48

Phenotype: abnormal protein processing during vegetative growth
A cellular process phenotype observed in the vegetative growth phase of the life cycle in which protein processing is abnormal. Protein processing is the cleavage of one or more bonds within a protein that leads to the formation of mature, fully functional protein.
Identifier: FYPO:0001421
Synonyms: abnormal protein maturation by peptide bond cleavage during vegetative growth; abnormal protein maturation by peptide bond hydrolysis during vegetative growth
Parent terms: is a abnormal protein metabolic process during vegetative growth; is a abnormal protein processing
Child terms with annotated genes: increased protein processing during vegetative growth (1); decreased protein processing during vegetative growth (37); abolished protein processing during vegetative growth (10); constitutively activated sterol regulatory element binding protein cleavage (1)
